phosphatidylinositol-3,4-bisphosphate binding
Homo sapiens, Gene Ontology annotations

Binding to phosphatidylinositol-3,4-bisphosphate, a derivative of phosphatidylinositol in which the inositol ring is phosphorylated at the 3' and 4' positions.

Identifier: GO:0043325
Parent terms: is a phosphatidylinositol bisphosphate binding
Aspect: molecular function
Evidence codes: IBA biological aspect of ancestor; IDA direct assay; IEA electronic annotation; ISS sequence or structural similarity

Genes annotated directly (28):
- ADAP2 (ArfGAP with dual PH domains 2): enables, ISS PMID:12018390
- AKT1 (AKT serine/threonine kinase 1): enables, IDA PMID:19203586
- ANXA8 (annexin A8): enables, IDA PMID:16638567
- ARAP3 (ArfGAP with RhoGAP domain, ankyrin repeat and PH domain 3): enables, IDA PMID:11804589
- COMMD1 (copper metabolism domain containing 1): enables, IDA PMID:18940794
- DAPP1 (dual adaptor of phosphotyrosine and 3-phosphoinositides 1): enables, IDA PMID:11001876; IDA PMID:17823121; IBA
- FCHSD2 (FCH and double SH3 domains 2): enables, IDA PMID:29887380
- GAB2 (GRB2 associated binding protein 2): enables, ISS
- HIP1 (huntingtin interacting protein 1): enables, IDA PMID:14732715; IEA
- HIP1R (huntingtin interacting protein 1 related): enables, IDA PMID:14732715; IEA
- KIF16B (kinesin family member 16B): enables, IDA PMID:15882625; IDA PMID:17641687
- MAPKAP1 (MAPK associated protein 1): enables, IDA PMID:17303383
- MYO1G (myosin IG): enables, ISS; IEA
- NCF1 (neutrophil cytosolic factor 1): enables, IDA PMID:12356722
- OBSCN (obscurin, cytoskeletal calmodulin and titin-interacting RhoGEF): enables, IDA PMID:28826662
- PHLDA3 (pleckstrin homology like domain family A member 3): enables, IDA PMID:19203586
- PLA2G4E (phospholipase A2 group IVE): enables, ISS
- PLEK (pleckstrin): enables, IDA PMID:15698571
- PLEK2 (pleckstrin 2): enables, IEA
- PLEKHA1 (pleckstrin homology domain containing A1): enables, IDA PMID:11001876; IDA PMID:17823121; IBA; IEA
- PLEKHA2 (pleckstrin homology domain containing A2): enables, IDA PMID:11001876; IBA; IEA
- PLEKHA4 (pleckstrin homology domain containing A4): enables, IDA PMID:31091453; IBA
- RAG2 (recombination activating 2): enables, ISS; IEA
- RS1 (retinoschisin 1): enables, IEA
- SESTD1 (SEC14 and spectrin domain containing 1): enables, IDA PMID:20164195; IBA
- TTPA (alpha tocopherol transfer protein): enables, ISS; IEA
- WASHC2C (WASH complex subunit 2C): enables, IDA PMID:20498093
- ZFYVE1 (zinc finger FYVE-type containing 1): enables, IDA PMID:11804589; IBA
